platelet dense tubular network membrane
Rattus norvegicus, Gene Ontology annotations

The lipid bilayer surrounding the platelet dense tubular network.

Identifier: GO:0031095
Parent terms: is a bounding membrane of organelle; part of platelet dense tubular network
Aspect: cellular component
Evidence codes: IEA electronic annotation; ISO sequence orthology

Genes annotated directly (2):
- Ehd1 (EH-domain containing 1): located in, IEA; ISO
- Dmtn (dematin actin binding protein): located in, IEA; ISO
